episodic ataxia
Homo sapiens, Alliance of Genome Resources disease annotations

A hereditary ataxia characterized by sporadic bouts of ataxia with or without continuous muscle movement.

Identifier: DOID:963
Synonyms: hereditary episodic ataxia
Parent terms: is a hereditary ataxia
Child terms with annotated genes: episodic ataxia type 1 (8); episodic ataxia type 2 (1); episodic ataxia type 5 (1); episodic ataxia type 6 (6); episodic ataxia type 9 (1)
Evidence codes: IAGP association of genotype and phenotype

Associated genes (1):
- CACNB4 (calcium voltage-gated channel auxiliary subunit beta 4): implicated, IAGP PMID:10762541

Further genes annotated to more specific terms (16):
KCNA6 KCNA1 KCNA5 KCNA4 SLC1A5 SLC1A1 KCNA10 KCNA3 SLC1A4 KCNA2 SLC1A7 SLC1A3 SLC1A6 KCNA7 SCN2A CACNA1A
